LINC02582 (long independently transcribed non-coding RNA 2582)
Homo sapiens, LncTarD

Positively regulated targets (1):
- CHEK1 (checkpoint kinase 1): Breast cancer, ceRNA(miR-200c), radiosensitivity(-); PMID 31601781
